# U2-type post-spliceosomal complex

Organism: Danio rerio
Source: Gene Ontology annotations
Aspect: cellular component
Evidence codes: IBA biological aspect of ancestor

A spliceosomal complex that is formed following the second splicing event and contains the spliced product, the excised intron, and three snRNPs, U5, U2 and U6.

Genes annotated directly (1):
- prpf18 (PRP18 pre-mRNA processing factor 18 homolog (yeast)): part of, IBA

Identifier: GO:0071021
Synonyms: major post-spliceosomal complex
Parent terms: is a U2-type spliceosomal complex; is a post-spliceosomal complex
